MYO3A
Homo sapiens, Harmonizome dataset KEA Substrates of Kinases

myosin IIIA. The protein encoded by this gene belongs to the myosin superfamily. Myosins are actin-dependent motor proteins and are categorized into conventional myosins (class II) and unconventional myosins (classes I and III through XV) based on their variable C-terminal cargo-binding domains. Class III myosins, such as this one, have a kinase domain N-terminal to the conserved N-terminal motor domains and are expressed in photoreceptors. The protein encoded by this gene plays an important role in hearing in humans. Three different recessive, loss of function mutations in the encoded protein have been shown to cause nonsyndromic progressive hearing loss. Expression of this gene is highly restricted, with the strongest expression in retina and cochlea. [provided by RefSeq, Jul 2008] (NCBI Entrez Gene Database, 53904)

Link: http://www.ncbi.nlm.nih.gov/gene/53904
Set type: kinase
Association: substrate-kinase associations from low-throughput or high-throughput phosphoproteomics data
Measurement: association by data aggregation

Genes (1):
MYO3A
